familial dysautonomia
Caenorhabditis elegans, Alliance of Genome Resources disease annotations

A hereditary sensory and autonomic neuropathy characterized by progressive degeneration of sensory and autonomic neurons with congenital or neonatal onset resulting in impaired pain and temperature perception and profound dysautonomia that has material basis in homozygous or compound heterozygous mutation in the ELP1 gene on chromosome 9q31. Common signs and symptoms include gastrointestinal dysfunction with vomiting crises, recurrent aspiration pneumonia, altered sensitivity to pain and temperature, extreme blood pressure variability with postural hypotension, hypotonia, decreased or absent deep tendon reflexes, decreased taste and absence of fungiform papillae of the tongue, alacrima, and early or sudden death.

Identifier: DOID:11589
Synonyms: dominant hereditary sensory neuropathy, type 3; dominant hereditary sensory neuropathy, type III; DYS; familial autonomic nervous dysfunction; FD; hereditary and autonomic neuropathy, type III
Parent terms: is a hereditary sensory and autonomic neuropathy; is a autosomal recessive disease; is a syndrome; is a Primary Dysautonomias
Evidence codes: IEA electronic annotation; IMP mutant phenotype

Associated genes (2):
- elpc-1 (Elongator complex protein 1): implicated, IMP (tm2149) PMID:19593383 | implicated via orthology, IEA based on ELP1 (Hsa), Elp1 (Mmu), IKI3 (Sce)
- elpc-3 (Elongator complex protein 3): implicated, IMP (tm3120) PMID:19593383
